# SPEN (spen family transcriptional repressor)

Organism: Homo sapiens
Source: ChEA3 tissue library, skin
Content: genes co-expressed with the factor in samples of this tissue

Co-expressed genes (300):
WNK1, EP300, PRRC2C, SRRM2, KAT6A, HUWE1, GATAD2B, RBM33, KMT2D, NIPBL, MYCBP2, ANKHD1, SYNE2, VPS13D, CTNND1, GTF2I, SMG1, KMT2A, ATXN7, CLASP1, ARHGAP32, WDR26, TMEM131, TET2, HECTD4,
MACF1, RP11-797H7.1, TAOK1, SCAF4, KDM7A, NSD1, MEF2A, HIVEP3, UTRN, DICER1, ITSN2, AKAP13, BAZ2A, EPB41, HIVEP1, ASH1L, KMT2C, SOS1, SON, MED13L, SETD5, STRN, ANKRD17, CHD2, KIAA1671,
TCF20, FAT2, BPTF, NCOR1, CDK12, KIAA1217, PTPN3, CNOT1, MARF1, SRCAP, TPR, ZNF609, HTT, KTN1, LRBA, RALGAPB, ARHGEF12, DDX17, SP1, VAV3, NCOA1, ELF1, KDM3A, RALGAPA2, SIK3,
LNPEP, REL, KIF1B, MTSS1, KDM2A, NCOA6, AFF4, YLPM1, PPP1R13B, SETD2, RAPGEF5, PRR14L, ZZEF1, SMG1P1, AFDN, PATJ, NPIPB4, GAREM1, CRYBG1, PAPOLA, USP24, RFX7, MRTFB, FANCC, TRRAP,
ACVR1B, WASF2, SRSF5, CHD8, RP11-274B21.1, HIVEP2, NOTCH2NLA, PDK3, MED14, DDI2, ARID1A, ASXL2, NFAT5, ABCA12, MBNL3, DSC3, PPP1R12B, QSER1, CEP350, DSP, MLLT6, MED13, DIP2B, PRDM2, TRIP12,
DENND11, TP63, NKTR, PDE7A, SPTAN1, PRPF8, NUP214, HECTD1, MAML1, WDFY3, CLEC16A, ELK4, AIG1P1, SMC1A, N4BP1, USP7, DSC1, SLC2A3P1, RP11-155N3.4, MAST4, FGD6, RPRD2, EIF4G2, SACK1B, ATXN1L,
ATP11B, PRKCH, WDFY2, ARHGAP35, GIGYF2, HNRNPU, POM121C, DIP2A, AP1G1, ATF7, BRAF, SETBP1, RBBP6, RCOR1, NPIPB5, ZNF592, SAFB, MTHFD1P1, NEO1, HIPK2, NBPF19, PTBP3, STAG3, TOP2B, RALGAPA1,
TENT4A, TRAJ22, GOLGB1, PIK3R1, SFPQ, PDS5A, PRRC2B, RBL2, ZMIZ1, PLXDC2, UBXN7, AC005588.2, PCNX1, NFATC3, BLTP1, CASZ1, HERC1, AKAP11, MTRF1LP2, UBR4, CD74, RP11-188C12.2, VN1R21P, LATS1, CREBBP,
PCM1, ARHGEF34P, OTUD4, CLIP1, TRAPPC10, RNF152, ATP11A, ATP2A2, PARD3, NDEL1, UBN2, PARM1, NSD3, SMCHD1, MARK2, RANBP2, NUP153, BCL2L11, BTAF1, PPP4R3B, DYNC1H1, CCNL2P1, ITPR2, KDM3B, TLE3,
CASP14, BACH2, ANKRD12, CELSR2, KLF3, METTL21AP1, NR2C2, CFLAR, TACC2, IFFO2, SLC22A23, UBR5, CCDC3, FOXJ3, TENM4, MTMR3, FOXN3, EFCAB14, DOCK9, PTPRE, NECTIN1, WAPL, AHNAK2, MPV17L, IQGAP1,
GCSAM, FRMD4B, RNF169, ICE1, CBL, RBM5, ANK3, FHIP1A, TIAM1, PBRM1, ITPR1, LDLRAD4, POLR2A, JAML, FKBP5, TARBP1, CRYBG3, PRSS48, NUMA1, AMER1, ERC1, CSF1R, ERAP1, SMARCC1, TSHZ2,
SOSTDC1, POGZ, MYO18A, LRRC37A2, BCOR, DENND4C, SUN1, KDM1B, ABLIM1, MICAL2, GSDMC, KDM5C, RERE, SPG11, PHF3, EHF, PHF8, BRD1, PABPC1, CNTRL, GAB1, SIPA1L2, BAZ2B, PDZD2, GAPDHP49
